Organism: Homo sapiens
Source: Enrichr library PFOCR Pathways 2023
Set type: genes read from a pathway figure of a published paper
Resource: https://pfocr.wikipathways.org/

Genes (9):
- TLR4 (toll like receptor 4)
- CCL12
- TRAF6 (TNF receptor associated factor 6)
- CPZ (carboxypeptidase Z)
- IRF3 (interferon regulatory factor 3)
- MYD88 (MYD88 innate immune signal transduction adaptor)
- TRAF2 (TNF receptor associated factor 2)
- CCL2 (C-C motif chemokine ligand 2)
- IRAK1 (interleukin 1 receptor associated kinase 1)

Set: PMC5937214 F7
Study: PMC5937214
